ZNF575 (zinc finger protein 575)
Homo sapiens, ChEA3 tissue library, pancreas

Content: genes co-expressed with the factor in samples of this tissue

Co-expressed genes (300):
ZNF296, NHERF2, PYCARD, C17orf67, RGS19, ZNF524, GPS2, LILRA1, SH2B2, TRIM10, XXBAC-BPG541D20.6, PVRIG, HCK, AC079325.6, IGLV1-47, CCL14, TRIR, FABP4, CLECL1, LOC440461, ABI3, GSTK1, IGKV1D-27, FAM110A, TYROBP,
DOK3, SPI1, RIN3, BP-2168N6.1, CSK, CD5L, NKG7, PHOSPHO1, APOL3, PRR7, RP4-641G12.3, GIMAP1, HSPA12B, GZMB, C19orf38, RP11-582E3.4, HBZ, CEACAMP3, MOB3A, RBM38, SNAPC2, STK10, ARRB2, AC005086.3, IGKV2-30,
RP11-132E11.3, BORCS6, BCL7C, LHX6, ARSFP1, XXBAC-BCX360G3.2, XXBAC-BPG554J19.2, KIR2DP1, HBM, CASP1, RILP, AE000659.41, CALHM6, PTPN6, SH3BGRL3, AC104389.1, AOAH, RP4-775C13.3, SASH3, DEF6, LRRC25, MYB, AIF1, RP11-10A7.1, TSPY15P,
RP11-685B14.3, GRK6, SIGLEC22P, SNCA, TGFBR3L, IGLL5, RXFP2, C8orf82, FCGR3A, AHSP, IGLV2-8, LPAR5, BPGM, RCSD1, GZMA, RP11-12P19.2, SIGLEC9, SGF29, ADGRE1, GIMAP6, RP4-597N16.1, OR10T2, LHPP, LSP1, TAOK3,
VN1R65P, CH17-262H11.1, HBB, EVI2B, NCR3, RP13-362E11.3, CA1, RP11-295B17.6, B3GALT4, CTD-2161E19.1, MYO1F, GNA14, C1orf115, CSTP2, ARHGEF6, MEFV, HBG2, PIK3R5, NFATC1, RP11-844P9.4, FGFBP2, CHMP6, COTL1, RP11-234P3.2, RP11-1212A22.8,
ANP32B, RP11-973N13.5, ERG, ECSCR, OLIG1, GIMAP5, IGKV1-39, PILRA, FAM107A, TMEM160, CLEC3B, SH2D3C, THEMIS2, ZNF366, BLVRB, GYPA, ATP5F1D, CTB-159G17.4, MMP8, STK4, PALMD, RPL28, MATK, SLC39A3, KLF2,
EFHD2, CD244, TBC1D22A, CNPY3, KRTAP19-3, GMFG, OR2W3, NINJ2, GPX1, LCP2, IGHV4-34, NLRP3, ZNF75A, MEOX2, AGGF1P7, GYPC, FCGR1A, RP11-90P5.1, KLF1, TRGV8, ITGAM, RP11-346C16.6, CYP4F44P, FGR, SNX20,
SKAP1, RASGRP4, RAB8A, RP11-235E17.5, NRN1, CHLSN, RNF135, AF121897.4, WAS, PRKAR1B, STX11, THAP8, OR4A4P, ZFP91-CNTF, AF241726.2, PDSS1P1, PIK3CG, TRGC1, GVINP1, RASSF3, RBL1, GNLY, KIR2DL3, AGAP2, AC104306.1,
IGHJ3, RP11-313P13.4, COX6CP4, PLEK, GPSM3, H2BC14, NFYC, CLEC7A, IRF8, TBX21, CYTH4, GIMAP2, RASSF2, NUDT18, ZRSR2, GAB3, PPP1R16B, DBP, TNIP2, RPS15, NPRL3, RNF126, C1orf162, GMIP, UTF1,
CX3CR1, MS4A3, RSL24D1P9, AIM2, PEX11G, FCN1, BCL11B, KB-1410C5.4, MYO1G, MITD1, PGLS, MBNL3, FANCL, GIMAP4, RP5-916O11.3, VAV1, RAC2, NCF4, FHDC1, AC005838.2, IGKV3-15, RP11-457D20.1, PSMB9, IGKV2-28, USF2,
ARHGDIB, ENPP7P3, AC020550.7, HBD, CEACAM21, TNFSF13B, KLRC4-KLRK1, TAGAP, RNF166, FGD3, GIMAP8, GIMAP7, SPIC, ZNF831, FPR2, S100A12, AC006014.8, NT5C, OR4A41P, AL078584.1, OR5B17, AKNA, DNAJC4, ICAM3, OMD,
PDIA3P2, SPTA1, RP4-551E13.2, GBP5, ARHGAP25, TFEC, STX10, C22orf46P, TPO, CD300E, AC009950.1, TRBJ2-7, ARHGAP9, IFNG, OR4C46, RASA3, FYB1, MRPL23, H4C13, AC000081.2, E2F2, SP140, RP11-686D22.7, IRAK3, RP5-967N21.2
